# PMC10522874__F2

Organism: Homo sapiens
Source: Harmonizome dataset PFOCR Pathway Figure Associations 2024
Set type: pathway
Association: protein-pathway associations extracted from figures in published literature
Measurement: association by literature curation

Mature white adipocyte plasticity during mammary gland remodelling and cancer (Pathway Figure Optical Character Recognition, )

Genes (9):
APC CTNNB1 GSK3B SMAD1 SMAD4 SMAD5 SMAD6 SMO SUFU

Study: PMC10522874
Link: https://pfocr.wikipathways.org/figures/PMC10522874__F2.html
